ramipril
Homo sapiens, DSigDB

Evidence: text mining of abstracts

Genes named with it (13):
- GCG (glucagon): PMID 23537041, 23537041, 21154353, 21525456, 22339447, 22339447
- SHBG (sex hormone binding globulin): PMID 20406241, 21091270, 21107282, 22573127, 22515416, 20829713
- AGT (angiotensinogen): PMID 20122169, 22711019, 20829713, 24195786, 20850747, 23430666
- DIANPH: PMID 20470283, 21633521, 20180980, 24509355, 20689340, 22115399
- ALB (albumin): PMID 20657531, 23414196, 20097689, 24195786, 21649844, 22552566
- INS (insulin): PMID 22621690, 20832449, 20009095, 21295363, 20310083, 21881539
- ACE (angiotensin I converting enzyme): PMID 23700915, 21835757, 20868351, 24095015, 24095015, 24267241
- BEST1 (bestrophin 1): PMID 22715807, 24953826, 19297039, 22997963, 20014992, 20589978
- KNG1 (kininogen 1): PMID 23933903, 24195786, 22549281, 21845573, 20848272, 20924096
- CD2AP (CD2 associated protein): PMID 21561184, 21668222, 21231646, 21929225, 23383893, 24972196
- SLC7A1 (solute carrier family 7 member 1): PMID 21046985, 21642070, 22318742, 21271941, 20872093
- IL6 (interleukin 6): PMID 20481871, 22181598, 22182082, 20867565, 20867364, 20867511
- HSD17B4 (hydroxysteroid 17-beta dehydrogenase 4): PMID 20406241, 21091270, 22573127, 22515416, 20829713, 23430666
